# rno-miR-211-3p

Organism: Rattus norvegicus
Source: miRDB v6.0
Method: targets predicted by MirTarget, scored from 50 to 100; a score above 80 is most likely real

Predicted targets, score 80 to 90 (28):
Zkscan1 Gpcpd1 Sult4a1 Dpf3 Sidt2 Srsf3 9030612E09Rikl Supt7l Zfp763 Slc24a2 Zfp53 Fam222b Uxs1 Tmed4 Sohlh2 Zranb2 Kdm2b Slc25a42 Alkbh5 Cdkn2c Eif2s2 Smtnl1 Thoc2 Med23 Mapkap1
Slc23a2 Snapin Cyb5b

Predicted targets, score 90 to 100 (15):
Cpeb1, Abhd16b, Flrt3, Fmr1, Ahcyl1, Il36g, Pak1, Dab2ip, Lsm14a, Avil, Bicd2, Sik1, Rsl24d1, Ccl21, Cpsf6

Transcript models since retired from RefSeq, score 80 or more (1):
- NM_001106635
